Organism: Mus musculus
Source: Mouse Genome Informatics, Mammalian Phenotype annotations of single-gene genotypes

Genes whose perturbation gives this phenotype (1):
- Sfn (stratifin): Sfn<Er>/Sfn<Er> PMID:6643653; Sfn<Er>/Sfn<Er> PMID:6746880

Phenotype: fused lips
an anomaly of the fleshy margins of the mouth resulting in the upper and lower lips being joined together into one structure
Identifier: MP:0009553
Synonyms: adhesion of upper and lower lips; fusion of upper and lower lips; lip fusion
Parent terms: is a abnormal lip morphology
